NUCLEAR PERIPHERY
Homo sapiens, Enrichr library COMPARTMENTS Curated 2025

Set type: proteins located in a subcellular compartment
Resource: https://compartments.jensenlab.org/Search

Genes (107):
LMNB2, NUMA1, ANXA2, TENM1, MYB, CASK, ERCC8, GHRHR, TEP1, MORC2, EBNA1BP2, LMNTD2, SPTBN4, POTEF, S100A10, RNF138, THOC1, TPR, BLM, BASP1, RUNX1T1, SP100, DGKQ, HNRNPA2B1, SRPK1,
NUP107, SMARCA4, POLA1, STX1B, FIGN, AKAP8L, NUP205, STAG2, SMARCD2, PHB2, PIAS1, HNRNPM, HLCS, TGFB1I1, OGG1, SCAF8, ACTL6A, PHACTR3, IFFO1, SMARCE1, PSMA6, AKAP8, HLTF, LEMD2, GFI1,
SPARC, ZNF703, TP53, MATR3, GFI1B, ACTL6B, NSMF, CLIC4, KIN, CHMP1A, NCOR2, MAEA, PMEPA1, ANAPC4, SMARCB1, ATF4, MAPT, SMARCC1, PML, BRD7, SMC3, SUV39H1, SMC1A, HNRNPU, RNF220,
MSX1, SMARCD1, NUFIP1, XPOT, PHF10, YEATS4, LGALS13, NONO, PSIP1, LMNB1, CENPF, SMARCC2, ATN1, RAD21, DNMT3A, SNW1, SFPQ, PRPF40A, NUP153, PBRM1, MEN1, ACOD1, LMNA, MBD1, ALOX5,
ATXN1, UHRF1, ZNF350, ARID2, NUP98, NUP93, DCAF7
